Organism: Arabidopsis thaliana
Source: Gene Ontology annotations
Aspect: cellular component
Evidence codes: IDA direct assay

Genes annotated directly (16):
- AGD1 (ARF-GAP domain 1): located in, IDA PMID:28646092
- AT1G05240 (Peroxidase superfamily protein): located in, IDA PMID:35628189
- AT1G18420 (aluminum activated malate transporter family protein): located in, IDA PMID:30239977
- AT1G25520 (Uncharacterized protein family (UPF0016)): located in, IDA PMID:32069796
- AT1G48490 (Protein kinase superfamily protein): located in, IDA PMID:30979587
- AT1G51340 (MATE efflux family protein): located in, IDA PMID:22413742
- AT3G17850 (Protein kinase superfamily protein): located in, IDA PMID:30979587
- AT3G56930 (DHHC-type zinc finger family protein): located in, IDA PMID:28107768
- AT3G58060 (Cation efflux family protein): located in, IDA PMID:26668333
- AT4G26010 (Peroxidase superfamily protein): located in, IDA PMID:35628189
- ATMYC1 (basic helix-loop-helix (bHLH) DNA-binding superfamily protein): located in, IDA PMID:22334670
- CNGC5 (cyclic nucleotide gated channel 5): located in, IDA PMID:33404548
- CNGC6 (cyclic nucleotide-gated channel 6): located in, IDA PMID:33404548
- HIR2 (SPFH/Band 7/PHB domain-containing membrane-associated protein family): located in, IDA PMID:42107120
- MLO15 (Seven transmembrane MLO family protein): located in, IDA PMID:40653710
- RHS19: located in, IDA PMID:35628189

Further genes annotated to more specific terms (9):
ANNAT1, RHD4, RABA4B, PI-4KBETA1, AT5G49680, AT1G71410, SPI, XIK, COW1

GO term: root hair
A long, thin projection from a root epidermal cell that contains F-actin and tubulin, and a cell wall.
Identifier: GO:0035618
Parent terms: is a plasma membrane bounded cell projection
Child terms with annotated genes: root hair tip (9)
